Organism: Homo sapiens
Source: Enrichr library ENCODE Histone Modifications 2015
Set type: genes marked by a histone modification in a cell type, from ChIP-seq
Resource: http://genome.ucsc.edu/ENCODE/downloads.html

Genes (2000):
BMP6, CCR10, ZNF793, SP7, CFAP126, GAB2, MIR3609, LOC728084, COA7, SLC9A2, ANPEP, PLOD3, PRAC2, MT1L, ZBTB8B, ZNF559, FZD7, CBLN3, MATK, NANP, LOC286184, CENPS, PGGT1B, CERKL, CSGALNACT1,
KDELR3, HACE1, RBM15B, NOC2L, PLK2, TAS1R3, C3orf70, MORN4, LHCGR, EPB41L4A-AS1, SMIM5, TXNIP, ARSG, PON2, TLN2, RASL11A, SGTA, DNTT, LGALS9C, ACOT4, BCO2, NHEJ1, PGCKA1, TMED4, ABHD14A-ACY1,
DERA, RNF103, SNORA68, LRRC1, KIF18A, ABLIM3, DDX3X, CORO7-PAM16, TMPRSS7, MTX1, TMEM231, UROD, PDIA5, SHQ1, KLC2, SNORD81, SLC36A1, MAPKAPK3, CYP2J2, RTL3, VHL, ZNF860, RDH11, FLJ21408, LOC100132215,
ACSM3, MSL3B, FAM151B, ADAP2, C3AR1, SHOC1, EFNA1, TIE1, METTL15, ATP5MF, BAK1, OSBPL10, ADGRD2, MIR4664, MIR3939, METTL22, PRL, IGF2BP1, NPR1, PSD3, COMMD9, LOC145474, DISC1, MYH15, LINC00574,
SLC25A27, PRKAG2, SLC26A8, CD4, ACTN3, UBE2D3, DAB2, ABCG1, EVPLL, PPP1R42, NFATC2, PHLDA1, TBKBP1, C12orf42, DKK2, PEAK3, PRPF40B, COL25A1, CDK5RAP2, POLQ, SNORA40, MAP3K13, C4orf36, LINC02913, SLC7A8,
IFT43, SNUPN, BAG2, C19orf38, LOC386758, IFT140, MGA, TREML2, PDLIM2, SLC25A37, GUSBP11, APOL6, APBB2, CD209, PRR7, LOC151174, NPAS1, AGBL2, NHLRC4, GSTT1, PLEKHN1, LAIR2, PM20D2, CAND2, CATSPERD,
FLII, ADAM8, LGALS1, DUSP11, CTDSP2, EXOC6B, GPR161, ZSWIM2, COMMD7, FOXJ1, MAGI1, PRR29, BABAM2, NACA4P, CXCR5, RBM6, DUSP26, USP14, IL11RA, PNMA8A, GRHL2, RAB34, KHK, LOC154872, STX12,
RINL, TMEM217, MMRN1, LYPD6, GPALPP1, AMER2, CFAP107, LOC148709, LYPD5, LRRTM3, ATL1, SBNO2, FER1L6-AS1, SNX16, EXD1, IL18, CFAP70, HSD11B1, GTPBP3, ZBTB14, SCP2, SLIT1, RNF40, DHDH, AMOTL2,
NPR3, TRAT1, MGP, SNORA3A, H3C6, LOC730668, EYA1, GBGT1, P3H4, SNORD38A, MEI1, ZHX1, B3GALT2, MDK, CDKN2B, NMB, MTMR9LP, STXBP5L, RAPGEF2, METTL1, GPN3, WDR49, TUFT1, UNC13D, CALML4,
ZSCAN2, CYSRT1, SNORA18, C6orf89, MIR4426, ANKRD13C, PCDH10, HEMK2, NIPAL3, SNORA8, IL27RA, EDA2R, SLC29A3, CX3CR1, TMEM237, CSF2, ACOT1, HGF, RIC8A, PDK1, LAX1, PIK3CD-AS1, DHRS12, PHETA1, CLIC2,
NCAPG, MIR4658, CCL19, GUCY1B1, SIGLEC6, LOC100505549, ZNF284, XCR1, LOC100506013, METAP1D, LOC100506779, SLF2, CNR1, PNPLA4, CXCL9, SNORA71C, RDM1, LOC392232, SNORD72, AZGP1P1, MIR15B, CENPI, SCAND1, TRAPPC2L, MNS1,
SVIL, DKFZP586I1420, LOC100505876, PRXL2A, RUNDC3B, FLJ35390, ACP5, NAAA, MCF2L-AS1, GPR171, FBXO6, CCT7, GPRC5A, CRLF2, PTBP2, CXXC1, DUOX2, RNF182, FKBP4, MIR339, ID1, GLOD5, NUDT17, DNALI1, ALKBH7,
GBP6, RAB3C, PRR16, GARIN2, LOC283481, SYT1, CLC, GSPT1, TGIF1, NSD1, TXLNB, SPRR2A, ELL3, DIS3L, ALDH1A1, CIPC, TAS1R1, MCC, LOC390940, CCNA1, GGN, FXN, ASGR2, ACP3, JAK3,
PMCH, MGST2, IFI6, ETFA, LRRC56, LOC79015, TSKU, LINC02875, RNF150, IFI35, PPIL2, GLIPR1L1, ZNF488, CIMIP6, TEX19, PTGER4, APLN, TXNDC15, ENO3, ZSCAN23, CHCHD10, EID2B, TP53I11, TLL2, SNORD99,
TMEM106C, MOK, EIF4E1B, TIMM50, LIN9, CEP70, CTSH, IDO1, KCNJ5-AS1, MIR548W, CRB3, IFITM2, LOC100499484, SNORD22, EFEMP2, CPT1B, ZNF436, STRADA, DNTTIP1, SLCO4C1, GPR180, GPR55, ALG3, SNORA70E, RBAK,
ZNF252P, STAP2, MT1E, C15orf62, TMEM244, ST20-AS1, ADGRE4P, MIR424, TENT5B, PLAC1, GPR151, ABHD17A, ST7L, TMEM145, CCDC106, ZCCHC12, SSR2, LOC100130855, TNFRSF21, HAUS7, ZNF783, TPST2, USP27X, TMEM272, KIF17,
SUMF1, FOS, SLC25A53, PRAF2, ALDH3A2, GHDC, CLEC17A, INPP5F, UPK3A, IVD, PYROXD2, MSRB3, UNC119, TSC22D3, FZD8, LRRC23, YIPF5, RTL8A, GALNT3, PCDHGA1, CEP85, MCMDC2, DRC2, SH2D3A, LOC284751,
LOC100270804, ARB2BP, NPHP1, SRGAP1, CHCHD5, MAN2B2, FAM24B, COMMD8, HPCAL4, DLEC1, LOC387646, B3GALNT1, H1-10-AS1, DNAI3, PHOSPHO2-KLHL23, EBNA1BP2, LOC646903, ITGAM, CSF2RA, GEMIN5, LOC100506385, MIR3146, PTK6, PIK3C2B, CLEC6A,
RPL37A, ZC3H12A, OCA2, TBX6, C1R, BSPRY, GNL2, YTHDC2, SMIM20, TLE2, ACBD7, RASAL1, PARP8, MIR3064, BCAT1, SCGB1D2, FAM131A, TMEM87A, LINC00494, DOLK, ZNF587, PTCH2, SNORA52, SNRPB2, ZNF222,
HAR1B, UHMK1, ERRFI1, TRPV3, ZYG11A, CLVS1, UBR3, HNF1A-AS1, DUSP10, ABLIM2, IVNS1ABP, TNFSF10, KHDRBS2, SLC7A5P2, KIF24, MAD2L1BP, GLS2, SSR1, TLR3, UTP14A, KCTD8, TRIM9, GALM, MIR1915HG, ATP5F1A,
SLC2A11, C11orf52, BOLA1, RNF144B, AIG1, GAPT, SOBP, MMP7, RPP25L, MT1F, IMPACT, TACR1, LOC100498859, GRAMD1C, H2AC12, LOC284801, COL7A1, RTEL1-TNFRSF6B, C3orf52, SLC35D4, LITATS1, SPAG8, NCR1, TXNRD1, ACO1,
SETD7, MAP2K4, EXT2, DENND1B, MYG1, RNASEH2A, SLC33A2, CCR5, PON1, TLCD5, TPM4, ARHGAP23, NUDT2, NFATC4, OR1N2, SOX30, TLR2, CPQ, CLEC4M, ZNF521, TMEM71, KLHDC1, TBC1D19, CCT8, CCL4,
TMEM150B, RBKS, CMTM7, HACD3, LVRN, OTUB1, ATG7, UNK, PRSS27, RLN2, ALKBH2, CALY, ARMC2, ZG16B, CCDC116, ANKRD22, KIF7, LSM12, MAGEE1, ABCG2, PCYOX1L, SNORA3B, ZNF75D, OSGIN2, ADGRV1,
NPLOC4, BICDL3P, SLC35D1, CKLF-CMTM1, MEST, TLCD4-RWDD3, TNIP3, CTRB1, APOBEC4, CNPY1, CENPBD1P, TAFA2, SLC9B1, DKK4, LRRC73, LOC283683, QPCT, FHL1, CCDC169, SPNS3, LOC100507346, RAD51C, PRF1, CRY2, PRDX2,
WDR36, SCML2, CHRNA6, DERL3, LAT, RTKN2, LINC01590, ADTRP, POF1B, PLAUR, VCAM1, CNN2, ISCU, FAM201A, COPZ2, PPP1R3C, PHOSPHO2, SH3BP5, KCTD16, CDKN2A-AS1, CTSL, ALOX15P1, CLDND2, TSPAN19, COXFA4L3,
FAM86FP, SNORD38B, TMOD4, C1QTNF2, COL8A2, SPATA17, DOHH, LOC388588, MATN3, CIMIP5, CATSPERE, LOC100507156, MNMIP1, GPR31, CD300LD, RPRML, SLEAR, PLLP, PCDHGC4, RERG, SRSF8, ANGPTL4, RSPH9, ACTMAP, C1orf115,
SCNN1B, EFCAB10, ARL4D, ACRBP, FAM241A, FLJ36777, AZGP1, TCF24, MAP7, C1QTNF3, LOC100505483, NUDT19, RBM5, NWD1, MAPK8IP1, NR2C1, ANKRD53, HSPB6, CAMK1, CMTM3, CLDN7, TMEM216, SLC2A4, ANXA9, CMA1,
PFKL, CCNF, C2orf81, MIR1307, LOC100216546, CDHR1, TRA2B, LBX2, ZDHHC12, GJC1, DISP3, TSLIG1, HAUS4, UBE2L3, MIR130A, ODF2, CPA6, MIR4727, CITED4, UBE3D, RNASEL, IL23R, DBN1, MAP6, RUSC2,
ATP6V1C2, LRRC25, ATP7B, ARMH1, DNAAF11, SNORD93, CHMP7, ZMYND10, COPRS, PRRG2, SNORA61, IL12RB1, RPL36A-HNRNPH2, TIAM1, COQ7, CCDC180, GHRL, PRAME, STEAP1B, FBXO34, PADI2, ZBBX, HECW1, SPP1, SBF2,
ITGAD, POMT1, MIR4797, ATP6V0E1, SGMS2, RTN1, B3GAT3, BCRP2, PLEKHG7, CES3, SNAPC4, CLCF1, PLA2G2D, MED6, LENG9, SNORD47, TP53BP1, CDC42, TTC29, SMPDL3B, RPF1, MIR497HG, HLF, PEPD, S100A9,
LOC283710, NLRX1, TATDN2, GIT1, PLEK2, PDCD7, CEP112, EPDR1, LINC00852, LOC728606, WDR93, LGALS8-AS1, MIRLET7A1, ATP5MC2, TFEC, KANK3, ATP6V1B2, DLX1, SRPX, LIPH, VPS37C, CD8A, LONRF3, PTPRCAP, B4GALNT1,
CHN1, CTRC, RIPPLY2, C1orf216, ANKRD63, GPD1L, SCNN1G, ARHGEF17, DPH2, PSMC2, B3GNT4, TMEM198, DGKA, CASP12, SLC26A2, MAML3, ZKSCAN2, OAT, URGCP, MYL12B, LGALS2, MIR143, SHTN1, H1-10, PAM16,
ASB16, GSG1, LOC285965, ONECUT1, CLEC7A, ROCK1P1, TGM2, KCNH3, SLC25A10, SNORD70, GLT8D2, IRF6, TTC16, SMUG1, DNAH10, SPEF1, ZNF607, ZNF705A, DLK2, HLX, KLHL3, ABCA9, ZNF641, GZMM, RNF145,
UBXN2B, TGDS, SYTL1, HBM, IQCK, CEP126, IFITM3, KCNJ2, IFNB1, SNORD5, C1orf53, F5, IGF1, WDR7, BRMS1, MAP4K1, FAXDC2, SRGAP3, AZIN2, CLBA1, FOXC1, EVI2A, RASSF9, DNAAF2, NFE2,
LOC283761, UBE2D1, CPT2, TMT1B, ZNF890P, REEP6, CLIP2, NEU3, ZNF197, PIMREG, BHLHA15, ZNF683, MEN1, GSTM4, MIR3199-1, LRRIQ1, BNIP1, PHF6, CDK2AP1, PRELID2, FLJ35024, MIR4783, NFE2L2, KCNH4, CATSPERQ,
JAM3, MS4A4A, IL3RA, RLN1, ACTR2, SIX4, LOC100129046, LOC643542, SERF2, NBL1, MIR1324, CCL17, LOC728024, ATP12A, RHPN1-AS1, MUC15, NIBAN2, MYBBP1A, ZP3, ADHFE1, PRSS2, TGFBR2, PROCR, LOC653653, PIERCE2,
PPP1R36, GPR87, ROR1, C5orf24, CCL14-CCL15, LOC100505715, FMN1, GPER1, NEIL2, NDUFAF6, FBXO3, PTTG1IP, GUCY2D, DRC7, MCM4, METTL23, PINK1, HERC5, CST7, PIPOX, USP50, WDR55, CD101, HTR2A, SLC30A10,
ZNF24, PAH, NKAPL, LGALS9B, ANKRD24, BAZ2A, RGS20, RPL37, GNG11, MIR301B, BRME1, BCL9, MAB21L1, NUFIP1, SCN3B, CCL1, TOMM20L, IFNA6, SNORA5B, RCC1L, DENND1C, PLA2G2C, FAM24B-CUZD1, GFI1B, SMIM10,
TMEM232, ADAM15, MIR4536-1, FCGRT, LOC386597, LRG1, INSYN2B, NDUFAF3, DDX28, FERMT3, BPI, MMUT, HMX2, SERPINB8, GNG2, DISP2, IQGAP3, EPB41L5, CCL2, LINC00114, DLL3, INPP5E, AKAP12, LOC100130275, IARS2,
FLRT3, FLT3LG, SGK1, KANSL3, RPL39L, RPP14, FAAH2, FARSA, FAT2, MIR301A, MESP2, ABCA15P, ZC2HC1C, ANK2, RIIAD1, SNORD97, LOC100506874, DHX40, SLC44A2, DNA2, HAUS1, LOC643387, ATP5MF-PTCD1, SHLD1, ZNF438,
WFDC3, YWHAEP7, PPM1N, CYP39A1, BSG, MAP9, MRPL57, TMEM35A, CCDC170, C9orf72, PCGF6, RIF1, MFSD8, HELLS, GBP1, HFM1, IRAK3, RCOR2, MIR4757, IL9R, ESPNP, IRS1, RIPPLY3, SFXN4, SPC25,
PLA2G4C, NBPF1, EPHB1, CACNB3, FLT3, ZNF815P, CCNJL, LOC155060, OCLN, NPDC1, SRP19, NKX3-1, RPS15, DBP, HS3ST3B1, SNORA51, VTRNA1-2, PRICKLE3, MECOM, LYPLA1, MIR4683, ATP1B2, KCNA1, MRPL22, ITSN1,
IRAK4, LOC100499227, MROCKI, COIL, LOC100507246, EPB41L4A, PDCD11, TYSND1, MIR16-2, HMBS, TBCA, TBX1, CTSO, MRPS25, ARHGAP40, ATP13A3, NUP133, ICAM5, STARD10, SNORA65, GBP3, TSSK6, MICU2, GMFG, SNORD45B,
CLEC4A, MGC16703, PPWD1, LINC00515, MTARC2, PCBD1, ZNF821, C7orf57, TM4SF5, DOCK9, SP9, MIR650, PSTK, LRRC26, AGPAT2, LOC100131347, PSMD8, ZNF428, SEPTIN9, SLC39A10, ZNF552, ANKRD13C-DT, HOMER1, CAPS2, LINC01530,
ZNF473CR, PRSS35, CLDN1, APOC4, MSX1, WDR86, GPM6A, CD1E, CPS1, LOC100130581, RASSF6, CERCAM, LAMP5, GUSBP5, PELO, SLC22A20P, DOCK8-AS1, SLC22A4, POM121L2, LOC286190, MRI1, SKINT1L, MMP15, AKAP7, SMIM43,
SNORA33, PGRMC2, BRWD1-AS1, SNCB, MORC2-AS1, SLC35G6, NCALD, LINC00324, SIGLEC17P, OSGIN1, EMP1, SMYD3, DMWD, LOC284080, GGA2, UBE2E3, SCN3A, NOL12, CGAS, ITGA6, BORCS6, USP2, LOC100130231, CDR2L, CNOT12,
MTUS1, CES4A, COPA, UBE4B, LINC00862, ZNF850, NISCH, MS4A6A, ZNRF2, UPF1, RABIF, NYX, VWA5A, MIR3684, SNORD34, GPR135, CFAP299, ADAMTS17, TMEM144, CXCL3, WIF1, APC, ZNF446, LOC729609, RPRM,
PFKFB1, TIMM8A, TBC1D15, NT5C1A, CREB3L3, MET, MIR4440, C1orf54, GP1BB, PPP2R2A, ARMCX1, LOC387895, MFF, EDN2, CASP7, AP1S2, IL12RB2, DDA1, RNU6ATAC, POLE2, ADCY5, SMOC1, TMEM242, MAGED2, NFIA,
EDDM3B, ZNF396, ZKSCAN7, SNX8, LY96, GOT2, STPG1, PTPMT1, WASL, LAMB3, LOC150197, IL15RA, ANKRD34B, MIR671, LOC100507194, ISM2, TCEA1, GLI3, FBXO27, FKBP11, ZNF204P, TUBB3, NCOA4, PDK2, LOC253039,
C10orf95, HOXB7, LOC149837, LOC645434, L3MBTL2, GNMT, GPRASP3, LOC100131551, RBAK-RBAKDN, PRKDC, ACSF2, JSRP1, LOC375295, MIR425, KIF19, MIR191, ENTPD2, NHLRC1, INAVA, CEP295, XIRP1, HYKK, CASP10, OR2T2, CCNDBP1,
HCCS, MIR130B, NRAS, ATP13A2, SV2C, LOC149086, SERPINA1, ACSBG1, TTL, VWA5B1, PKN3, PRICKLE2, UQCC5, ULBP1, TCP11, PDE1B, ABHD14A, FAM124B, SNORD88C, ANKAR, TRAPPC9, LOC400550, IFNG, PRSS1, ETV3L,
CDC27, RANBP2, UCHL1, MIR1227, PRRT3, SNORD1A, SLC2A3, TAL2, ULBP3, CCAR2, OLFML2B, PPP1R3G, CPED1, NDUFC2, LZTFL1, MYH7B, HNRNPUL1, KIAA0319, PDE7B, GSTM2P1, SARS1, S100A10, CTNNA3, BMP3, CDKL2,
MAB21L3, LOC100506930, RNF13, SNORD35A, GOT1L1, CCDC63, PLCB2, C20orf96, AGPAT4, CENPS-CORT, SH2B2, CCR3, EIF4EBP2, RNF144A, FMNL2, F2RL1, ZNF532, CCDC39, BOLL, MIR503, SLC12A2, SNORA63, NOL4, LRRC2, TMEM107,
CHEK1, SDSL, SOX5, CYP2U1, CLCN4, ENOX1, LOC100133286, NAGLU, KCNA5, SYCE2, NLRP3, SDAD1, MIR3198-2, MIR378D2, CNRIP1, EZH1, TTC19, WDR76, CCN1, CEMP1, CORO2A, EIF4E, VASH1, DHX34, FBXO40,
MIR648, TRAM1, MYO1F, MIR3199-2, AMPD3, PRR18, NDRG1, SPAG4, PRR19, CISD2, TBL1X, MAP3K6, TMEM63C, CCDC22, ATP6V1F, PHAX, ZNF252P-AS1, CHST4, NMU, MYBL2, CD52, LINC00239, MIR4449, SDCBP, PTGES,
MIR29B1, THEM4, RAD51AP1, CHRNA1, MIR548J, DENND2C, SYNPO2, KATNAL2, ICAM3, SIN3B, ABCC10, LIN37, FAM89B, UBXN1, LOC100506409, PDE4A, CCDC85A, UBE2D4, HLA-DRB5, NUP188, TPM2, FGF14-IT1, STPG2, TBC1D2, TTLL11,
FAIM, CD226, ZNF606, PPIE, THRA, ZNF518A, AMPD1, SLC7A5, IRAK2, RDH13, DHRS4-AS1, SNORA71E, FECH, CCDC146, CCBE1, ALOX5AP, SNX32, GIMAP4, ETNPPL, LACTB2, ALDH1B1, GPR101, RAB11FIP5, IFNA13, LOC100506451,
SPINT2, TRIOBP, USHBP1, RNF43, RAB3B, PCARE, FGF17, POU4F1, VSIG10, PKIG, CLSTN3, PRSS45P, CIB2, MIR3143, CNPY3, TRMO, MPP2, SPTSSA, WDPCP, TAX1BP1, LOC100507050, LIPC, ELOVL4, TK2, EIF2B3,
LOC399815, HSD17B14, FILIP1, CD200R1L, DUOXA2, MIR145, C10orf55, EPS8, NMRAL2P, BCAR3, HERC6, KRR1, DAPK3, MEOX1, SERPINE1, LINC00092, CORO7, CYP27A1, FBXW4, IPMK, SLC35F2, ECPAS, FN1, SPIB, SNAI1,
STAG3, TPK1, GCNT2, NPY1R, CASS4, LPAR4, PI4K2A, XKR9, CTSF, ZNF696, APC2, LINC00299, HABP2, RBMS2, ANO8, C1QTNF3-AMACR, MIR3680-1, SCAND3, LOC440925, FRAS1, CECR3, TNPO2, LGALS12, FAM171A2, LOC284023,
CCRL2, LIX1L, FKBP15, MELTF-AS1, LINC01558, DRC4, SIGLEC12, MIR503HG, EREG, RNF138, ANXA3, RNF224, VNN1, CEACAM21, TSSC4, BCAP29, FCRL5, HILPDA, HSD3B7, LOC100506178, SP5, MAN2A2, LOC643923, DNAAF19, WFDC5,
ADAM28, GNA15, GJC3, PTCRA, CCR6, ANO7, KCNS3, BATF2, LOC254099, IL17RE, FABP3, SNORD51, XKRX, LAIR1, LAMTOR3, COQ10A, HOPX, TMC4, ANKRD37, OSM, SNORA70, HLTF, SNORA7B, STAT4, LOC100289178,
TTC33, TMLHE, RNF122, C22orf46P, SEC14L2, TCEAL8, SPOCK3, AGK, MST1, KCNIP2, SH3BGR, LRP10, GPR162, TNFSF8, PSEN1, SIGLEC10, MPP4, EVA1B, FAM8A1, ANKRD18A, ERBB3, TRANK1, MIR4488, NEXN, CFAP20DC,
GCAT, CARD9, MAP1LC3B2, SNX15, CEACAM1, MIR646HG, IGSF9, TRIM3, GZMA, ZNHIT1, SERGEF, GZMH, NDFIP1, ACTR3, HSPB1, UNC13B, RNF8, FANCL, FAM185A, PAPOLB, ELK4, ASRGL1, SHROOM1, CCL15, CIMAP1C,
MRPL11, ZNF517, ARSB, RHOB, LOC440356, ANKDD1A, RAD17, RPL36A, DPM3, GRM8, FGF5, LOC404266, SNHG6, KLRF1, LOC648691, EBI3, DNAJC8, RD3, ARSJ, CAPZA1, DHRS13, HNRNPA3, RAD54L2, NCSTN, ZAP70,
MIR4526, ZDHHC1, LOC100506343, THUMPD1, PLEKHH2, TMEM130, CTSW, MYBPH, PSCA, CSRP2, CASTOR1, ZNF572, TRIM21, EHD3, TRIM55, MRPL16, HNMT, DNM1, FGFR1, SLC9C2, OCIAD2, DVL2, IFNA14, ANTXR2, MFSD2B,
CASP5, LINC00339, EFHC1, LINC00954, CASR, TRDMT1, TSTD1, EGF, TEDC2, GCDH, AGMAT, SPATA12, OLIG1, DBIL5P, MASTL, LINC00426, LGI3, BCL6, TMEM263, GNB3, MPZL3, DAGLA, TMEM143, GPM6B, FDX2,
LOC643733, ZNF624, ZNF653, RIT1, LRP11, FBXW8, KCNJ2-AS1, OLAH, SCNN1A, LMBRD1, SCARNA9L, ARHGAP22, DNAJC11, MED24, CCPG1, DCHS2, RIBC1, SNORA38, AKR1A1, UCA1, H1-5, C8G, MAN2C1, COMMD5, CSNK1E,
ZBTB8A, TSPOAP1, ARHGEF38, SH2D5, CCDC169-SOHLH2, GUCY1B2, PRDM11, PLEKHG1, TRA2A, USP47, SDR42E1, CYBA, ITGA2, CCDC40, F2RL3, PCDH9, KLRG2, RASGEF1B, TSPYL5, ZNF287, ARMC3, SCARNA1, CKLF, LOC100130298, PCCB,
CRBN, CREB3L1, DOLPP1, KYNU, ADGRB3, DPY19L2, SLC30A5, MTHFS, LOC442421, ZNF582, CNOT9, SLA2, DKKL1, DLX4, LOC285740, ZNFX1, ARHGEF37, FNDC5, NR1I3, APOC4-APOC2, PRRT4, SEMA3G, RPS6KA2, LOC100506472, NXT2,
ELMO1, RSPH4A, SEMA6C, WBP1, GOLT1A, SLFN11, LOC643037, ZFAS1, MIR4276, APBA3, STS, DNAAF3, LOC285547, ZNF843, NDUFC2-KCTD14, RAD21L1, PIR, CISH, TIMCC, DHX36, DZIP1L, ZNF621, ZNF365, KLC3, ARHGEF6,
S100A7A, BRCA2, SCCPDH, LOC100506469, HDDC3, CMPK2, CDK18, HES7, GOLM1, SIX3, CENPK, ZNF704, PPP1R14B, DTNB, RTEL1, KLRC1, CLPTM1, TBC1D13, DNAH3, DYNLT5, MIR3944, SMC1B, FLJ25758, QPRT, CD59,
GADD45G, ALG9, PHETA2, LOC100287314, TOB1, DNM3, C1RL-AS1, MON1A, SERTM2, KASH5, OR1F2P, OLFML3, DIRAS2, HIF1AN, SNORA4, TTC28, KCNK12, MOB2, GPN1, RAB19, LINC00313, ARHGAP4, ZBTB47, FBXO41, HBD,
PSMD5, SIRT4, NRSN2, PRXL2C, FAM151A, BTBD18, ZDHHC23, DCTN1, SNX21, ADD2, NRAD1, RHPN1, TTLL7, KCNK7, MIR3140, MCIDAS, LOC375196, ADGRE3, WFDC13, LOC100506776, CCDC83, HTRA4, VASN, PTPA, GEMIN8,
EPB41L4A-DT, CENPQ, GPR88, TAF1B, WDR35, ERG, LRRC61, SEC61G, SIRAL2, PTGS1, ENPP5, TNFRSF10A, RASA4CP, CHAC1, CD6, OR7E91P, MANSC1, RCN3, ENTPD7, KRT10, GCC1, ZNF501, C2CD4A, MLF1, ASB13,
RNF157, NPPC, RSAD2, COX18, TUG1, MCOLN1, EEIG2, CIB3, MIR626, RNLS, PDZD9, ELAPOR2, CRISPLD2, LOC285084, KRTAP5-10, DNMT1, LOC100128640, MORC2, CIROZ, NAA50, NME2, DNAJB2, CBY3, AMMECR1, KRT8,
APOC1, RIBC2, FSD2, DCTN4, ZBTB43, SLC9C1, SOAT2, BATF3, PAQR8, SIRPG, FMO4, UBE2Q2P1, UCP3, CHGB, CIMAP3, DDX60L, FHIT, TRAIP, LOC91450, LOC150568, LOC100131726, FYB1, GPR33, DNAI1, RLIG1,
DDX19B, POMC, LRGUK, BTBD8, DNMT3A, MIR7-1, NME9, STBD1, NFU1, PRELID3A, MST1R, ZKSCAN5, C7orf25, CA5B, ARHGAP20, GALNS, ELOVL3, FTL, TGFB3, LINC00685, IL21, MAPK15, KCNK6, MAGED1, ANTXR1,
THOC1, VAMP5, MAST4, OPHN1, GP1BA, PABPN1, LOC729177, PRRG4, DUSP19, SLC46A2, POU2AF3, SPDL1, CTPS1, SNORD91A, MRPS33, COBLL1, LOC400027, PCDH18, SPOCD1, MMP28, MCAT, MDH1, CARMIL3, TRPA1, FTCDNL1,
GPR34, NID2, ZNF528, CD244, CFAP210, GFRA3, LOC100507588, SMAD5-AS1, TP53I3, SNORA1, TLR4, COL24A1, LOC644961, LURAP1, NCF4, AP3S2, TFIP11, CHMP4C, PBX4, HPGDS, MIR615, MT1X, FLJ41941, TBXT, PKD2

Gene list: H3K4me1 GM12878 hg19
